Set: germ ring
Species: Danio rerio
Database: FishEnrichr library Phenotype GeneRIF
Set type: genes linked to the term through PubMed papers that mention both

Genes (10):
192346, chrd, ctnnb1, ext1a, ext1b, ext1c, id3, mid1ip1l, osr1, pcdh1g18
